# ZNF529 human tf ARCHS4 coexpression

Organism: Homo sapiens
Source: Enrichr library ARCHS4 TFs Coexp
Set type: genes whose expression correlates most with the named gene across public RNA-seq samples
Resource: http://amp.pharm.mssm.edu/archs4

Genes (299):
RPL9P32, SRD5A1, RP13-198D9.4, SLC14A2, ZNF382, ZNF451, ZNF383, WTIP, MCF2L2, ZNF844, RPL23AP32, FAM221A, AMD1P4, ANKRD36B, MDS2, LDHAL6CP, PDGFA, RP11-455G16.1, AC008072.1, PDCD6IPP2, CCT6A3P, FOXL2NB, MAP3K13, MYLK3, KCNV1,
C2orf81, RP4-635E18.9, ABI2, AP006285.1, AC156455.2, XPNPEP3, OPRM1, LINC02210, KB-1980E6.2, APOL4, AKAP9, GYG2P1, PGBD4, TRAPPC3L, OLA1P3, CCDC144A, PXYLP1, NREP, N4BP2L2, RP1-121G13.3, ZNF471, FBXL20, AC008565.1, ZNF430, RRN3P1,
MPPED2, PRORY, FAM241A, ACBD7, GNRHR2, TIGD1, RP11-153M7.3, ACTG1P9, YWHAQP5, ERICH6B, CFAP69, ZNF713, REDIC1, CEP89, ABCA9, DYNAP, ZNF766, TCAF2, RPL18AP7, BMPR1A, ZDHHC15, TRIM73, NME6, CA5A, CYP46A1,
RP11-484L7.2, CLN5, PARP15, TMEM192, RP11-749H20.3, TPH2, NUP42, RPAP2, MAS1, RP4-593M8.1, DMAC2L, TPTE2P2, ZNF716, FRK, ZNF714, SPATA6L, NPFFR1, CDKL5, METTL6, ASTN2, ATRX, CRYBB2P1, CCDC171, HLA-L, NUGGC,
F2RL3, TMEM212, KIF6, ORC4, PKD1L2, MTND4P30, ZNF665, PCDHB1, LRRC74B, ZNF519, RP11-226E21.4, FAM228B, TEX9, POU5F2, CTD-2554C21.2, DRC8, SLC25A16, STMN1, PPP5D1P, GSTA4, PUS7L, ZNF486, ZNF674, DELEC1, THAP5,
TIMM10B, INO80C, NOPCHAP1, ARID1B, SHISA9, IZUMO2, KIAA2012, HCAR1, GLIPR1L2, ZNF793, ZBTB8B, MORN3, SUZ12P1, DPRXP3, GALR1, XKR9, SLC3A1, RP11-585F1.6, PCDHB13, RP11-390M11.1, MBD5, SANBR, ZC3H11D, CFAP92, ASPA,
SRSF6, EFCAB6, EPPIN, ZNF662, RUFY2, VMP1, CAPS2, TPTE2P5, CYB5R5, ZNF708, DNM1P51, RP11-252A24.2, CCDC32, EFCAB3, AP006285.2, RP11-641C17.2, ZNF442, RP11-74M13.4, MRPS17P1, LINC02898, AP003068.18, NYAP2, RGPD5, AP002962.1, CSNK1A1,
ZNF891, ZNF506, C2orf92, ZNF431, SGIP1, OPHN1, MAGI2, AP4S1, FBXO48, CYSLTR1, DISP2, NFE2L3P1, GPR137C, WDPCP, ZNF969P, FBXO15, ZNF774, NPAP1, TMEM213, WHAMMP3, TMEM116, ERC1, TMEM182, CA5B, NEIL1,
C12orf76, RP11-460G11.2, SHPRH, AC110926.4, RP11-307A17.2, ZSCAN30, NXNL2, SLFN12L, CCDC122, THAP6, ZNF445, ZNF37A, C4orf36, AP5S1, ZNF333, TMEM78, ADAMTSL3, SLC35D4, EPC1, SSBP2, ZNF568, SPAST, EYS, TOGARAM2, ADAM32,
SLC23A3, ANKRD20A19P, SSTR2, LYPD5, IGFL4, CCDC125, PLA2G4C, UTS2B, GRM7, TRMT9B, LDAH, ADAMTS4, AKR1B15, RP11-722G7.1, RP11-646I6.3, INTU, KCNE4, TSLIG3C, ZNF8, HACE1, SLC35E3, ACOT11, RPS14P4, ZNF562, MGAT4C,
AMN1, PPIP5K2, PCDHA4, ZNF470, C12orf60, OR7D2, CATSPER2, ABCB9, HTN1, HELB, FGF13, ZNF675, ZNF726, ODF2L, LCOR, FSIP2, KLF8, REEP1, CFAP97D1, PATE4, ZNF99, TMC2, RP11-536C10.3, CTC-281F24.3, CHRNA7,
IFT22, GSTO2, MEIOC, CSPG4P12, MTRFR, EFCAB5, TMEM236, ABRAXAS1, ASB3, ZNF37BP, RP5-1000K24.2, KIR3DX1, ZBTB25, RP11-286N22.8, MIPOL1, GADL1, RP11-386I23.1, ZNF280D, ZNF850, CCDC38, CCDC169, CCDC30, LHFPL5, HTRA4
